23329697
Mus musculus, miEAA, miRBase Pubmed precursor

microRNAs (4):
mmu-mir-935 mmu-mir-3552 mmu-mir-3618 mmu-mir-3154
